Organism: Danio rerio
Source: Alliance of Genome Resources disease annotations
Evidence codes: IEA electronic annotation

Associated genes (1):
- sgcg (sarcoglycan, gamma): implicated via orthology, IEA based on SGCG (Hsa), Sgcg (Mmu)

Disease: autosomal recessive limb-girdle muscular dystrophy type 2C
An autosomal recessive limb-girdle muscular dystrophy that has material basis in homozygous mutation in the gamma-sarcoglycan gene (SGCG) on chromosome 13q12.
Identifier: DOID:0110277
Synonyms: autosomal recessive limb-girdle muscular dystrophy 5; DMDA; DMDA1; Duchenne-like muscular dystrophy, autosomal recessive, type 1; gamma-sarcoglycanopathy; LGMD2C
Parent terms: is a autosomal recessive limb-girdle muscular dystrophy
